Gene set: BL2365 (KIAA0528)
Species: Homo sapiens
Database: Harmonizome dataset NURSA Protein Complexes
Set type: protein complex
Association: protein-protein complex associations by identification of protein in complex recovered using IP-MS
Measurement: protein complex by immuno-precipitation followed by mass spectrometry

Genes (227):
CLASP2, HNRNPM, EEF1A2, TUBB4B, APLP2, ST13, RAN, TAS2R30, TBL1Y, TUBB7P, RPL5, PFKP, KARS1, HSPA2, DMRT2, TOP2A, SAR1A, PLOD1, TRIP11, NUP93, CKAP5, PSMA5, DDX19A, TBK1, PCBP3,
ST6GALNAC2, CSNK1A1L, YBX1, CCT6A, RAB7A, TBL1XR1, CALML3, RPLP0, IQGAP1, PRKAR2A, RPL7, DARS1, RIF1, FASN, TANK, EIF4A3, VIM, YWHAE, ZFYVE19, RPS4Y1, CNOT7, GAPVD1, CCT8, EEF1D, CAPNS1,
HEATR5A, EPRS1, GEMIN5, VWA5A, HOXA13, CCT7, KIF11, EEF1A1, CCT4, ANXA2, RPL8, NUCLEOLIN, PUF60, HSPA5, RGPD4, NHSL3, WNK1, CNOT9, DNAH2, ACTG2, RAVER1, VPS13C, DNAJA1, SPAG5, SACK1G,
DCD, PSMD14, CSF1R, TUBA1C, HCFC1, YWHAZ, KIF14, FNBP4, DDX17, DCBLD1, EIF4A2, NUMA1, SEBOX, VPS52, PATL1, CCT2, TRIP13, HSPA8, DIAPH1, CNOT1, BOD1L1, IARS1, MAP4, TUBB, ANXA7,
RANBP2, STIP1, HSPA6, CCAR2, HNRNPU, CDK17, CNOT10, DSP, BAG2, LARS1, DSG1, MAGED2, HNRNPK, HSP90AA1, LDHB, DIAPH3, KNSTRN, CLASP1, SYNE3, CDC42BPA, ENO1, MTMR14, UBA5, CLTCL1, HOXB13,
ZNF823, ARMC7, MOB1A, LARP1, SDE2, TJP1, DDX3X, DDX3Y, NCAPG, RRN3, FLII, TUBB6, SYNCRIP, DNM3, MKI67, PRRC2C, CDC42BPG, DYNC1H1, TUBB2A, ANKHD1-EIF4EBP3, LMNA, KPNB1, TKT, RANGAP1, IMPDH2,
FLNA, NCOR1, RGPD8, MAP3K4, ARAP2, LRRFIP1, ARHGEF1, GCN1, GAPDH, KCTD10, ADD3, TNFAIP1, DDB1, UBA52, CUL5, PNPT1, IGFBP3, PCBP1, ADD1, CLUH, FLYWCH2, GIGYF2, LDHA, CUL2, HSP90AB1,
ACTG1, EIF4G1, CNOT2, VPS13A, PLOD3, ABI3, CNOT12, MRPS26, HMCN2, ZSWIM8, C4B, PDXDC1, KIF23, PRDX1, XPO1, IPO5, CEP170, SCYL1, NUP205, SPART, YWHAG, RUVBL2, TJP2, HSPA1B, DCAF1,
PCBP2, LRRFIP2, EIF4A1, HSPB1, HSPA1L, POLDIP3, RFC5, AHNAK, EEF1G, RARS1, PAFAH1B2, EIF4G3, RUVBL1, NCOR2, PLIN3, TANC1, CLINT1, ZC3HAV1, AIMP2, MARS1, CCT3, SLC4A2, SEC16A, CCT5, ARHGEF2,
RPL7A, TUBA3E
